Organism: Homo sapiens
Source: Probes & Drugs

Targets (12):
- L3MBTL1 (L3MBTL histone methyl-lysine binding protein 1): biochemical pActivity 4.6
- ALDH1A1 (aldehyde dehydrogenase 1 family member A1): biochemical pActivity 4.85
- KDM4E (lysine demethylase 4E): biochemical pActivity 4.45
- CTDSP1 (CTD small phosphatase 1): biochemical pActivity 5.1
- TDP1 (tyrosyl-DNA phosphodiesterase 1): biochemical pActivity 5.55
- POLB (DNA polymerase beta): biochemical pActivity 5.0
- MEN1 (menin 1): biochemical pActivity 4.4
- FFP: biochemical pActivity 4.55
- RECQL (RecQ like helicase): biochemical pActivity 4.5
- KMT2A (lysine methyltransferase 2A): biochemical pActivity 4.4
- MAPT (microtubule associated protein tau): biochemical pActivity 4.4
- TGR: biochemical pActivity 4.7

Compound: PD225955
